Structure: ABprapapa
Species: Caenorhabditis elegans
Database: Alliance of Genome Resources curated wild-type expression
Description: embryonic cell
Identifier: WBbt:0006510
Parent terms: is a embryonic cell

Genes expressed here (4):
- egl-18 (Putative transcription factor egl-18): (Nematoda Life Stage, in situ reporter) PMID:11532911
- elt-6 (Transcription factor elt-6): (Nematoda Life Stage, in situ reporter) PMID:11532911
- hlh-2 (Helix-loop-helix protein hlh-2): (Nematoda Life Stage, immunohistochemistry) PMID:9187144
- ten-1 (EGF-like domain-containing protein;Teneurin-1;Tox-GHH domain-containing protein): (Nematoda Life Stage, in situ reporter) PMID:15936327
